Gene set: ercc4-ercc1 complex
Species: Homo sapiens
Database: Harmonizome dataset COMPARTMENTS Text-mining Protein Localization Evidence Scores
Description: A heterodimeric nucleotide-excision repair complex that has endonuclease activity specific for bubble structures characteristic of certain DNA lesions. The subunits are known as XPF/ERCC4 and ERCC1 in mammals, and Rad1p and Rad10p in S. cerevisiae. (Gene Ontology, GO_0070522)
Set type: cellular component
Association: protein-cellular component associations from automated text-mining of biomedical literature
Measurement: association by text-mining

Genes (52):
- ERCC4 (ERCC excision repair 4, endonuclease catalytic subunit)
- ERCC1 (ERCC excision repair 1, endonuclease non-catalytic subunit)
- MUS81 (MUS81 structure-specific endonuclease subunit)
- ERCC5 (ERCC excision repair 5, endonuclease)
- SLX4 (SLX4 structure-specific endonuclease subunit)
- XPA (XPA, DNA damage recognition and repair factor)
- SHOC1 (shortage in chiasmata 1)
- XPC (XPC complex subunit, DNA damage recognition and repair factor)
- DCLRE1A (DNA cross-link repair 1A)
- RAD23B (RAD23 nucleotide excision repair protein B)
- FAN1 (FANCD2 and FANCI associated nuclease 1)
- FEN1 (flap structure-specific endonuclease 1)
- MSH3 (mutS homolog 3)
- RAD52 (RAD52 DNA repair protein)
- EME2 (essential meiotic structure-specific endonuclease subunit 2)
- TDP1 (tyrosyl-DNA phosphodiesterase 1)
- ALKBH3 (alkB homolog 3, alpha-ketoglutarate dependent dioxygenase)
- PRPH (peripherin)
- FANCD2 (FA complementation group D2)
- ALKBH1 (alkB homolog 1, histone H2A dioxygenase)
- XRCC3 (X-ray repair cross complementing 3)
- RPA4 (replication protein A4)
- RAD51 (RAD51 recombinase)
- EME1 (essential meiotic structure-specific endonuclease 1)
- ASCC3 (activating signal cointegrator 1 complex subunit 3)
- FAAP24 (FA core complex associated protein 24)
- MSH2 (mutS homolog 2)
- GEN1 (GEN1 structure-specific endonuclease)
- OGG1 (8-oxoguanine DNA glycosylase)
- XRCC2 (X-ray repair cross complementing 2)
- RMI1 (RecQ mediated genome instability 1)
- CCNH (cyclin H)
- TERF2 (telomeric repeat binding factor 2)
- TOP1 (DNA topoisomerase I)
- RAD50 (RAD50 double strand break repair protein)
- FANCI (FA complementation group I)
- ATR (ATR checkpoint kinase)
- REV1 (REV1 DNA directed polymerase)
- FANCM (FA complementation group M)
- DUT (deoxyuridine triphosphatase)
- MRE11 (MRE11 double strand break repair nuclease)
- MEA1 (male-enhanced antigen 1)
- STN1 (STN1 subunit of CST complex)
- ERCC2 (ERCC excision repair 2, TFIIH core complex helicase subunit)
- TOPBP1 (DNA topoisomerase II binding protein 1)
- EXO1 (exonuclease 1)
- CDK7 (cyclin dependent kinase 7)
- RPA2 (replication protein A2)
- DDB1 (damage specific DNA binding protein 1)
- UNG (uracil DNA glycosylase)
- H2AX (H2A.X variant histone)
- TOP3A (DNA topoisomerase III alpha)
